Organism: Drosophila melanogaster
Source: FlyEnrichr library Anatomy GeneRIF
Set type: genes linked to the term through PubMed papers that mention both

Genes (13):
- bnl (branchless)
- btl (breathless)
- ci (cubitus interruptus)
- drd (drop dead)
- e (ebony)
- Fhos (Formin homology 2 domain containing)
- glob1 (globin 1)
- Lk (Leucokinin)
- lov (jim lovell)
- Rok (Rho kinase)
- sano (serrano)
- spg (sponge)
- Xbp1 (X box binding protein-1)

Gene list: adult tracheal system
